Relations of Homo sapiens TMSB4XP8 in MSigDB transcription factor motif sets, through Pathway Commons

TMSB4XP8 has its expression controlled by CDC5L; CUX1; E2F1; LEF1; PAX4; POU2F1; POU3F1; TEAD1; VSX1.